Gene set: PMC8477010-Table 7.XLSX-C5 BP - Up-Unnamed 6
Species: Homo sapiens
Database: Enrichr library Rummagene signatures
Study: PMC8477010
Set type: gene sets mined from supplementary tables of open-access papers
Resource: https://rummagene.com/

Labelled up (410):
ACTL6A AKAP8 AKAP8L APBB1 APOBEC1 ARID4A ARID4B ARRB1 ASH1L ASH2L ASXL1 ATF2 ATF7IP ATG5 ATM ATRX ATXN7 ATXN7L3 AURKA AUTS2 BAP1 BAZ1A BAZ1B BAZ2A BCL6
BCOR BEND3 BRCA1 BRCA2 BRCC3 BRD1 BRD4 BRD7 BRD8 BRMS1 BRMS1L BRPF1 BRPF3 CAMK2D CARM1 CBX8 CCNA2 CCNB1 CDC73 CDK1 CDK2 CDK5 CDK9 CHD1 CHD5
CHEK1 CHTOP CLOCK COPRS CREBBP CRTC2 CTBP1 CTCF CTNNB1 CTR9 CUL4B CXXC1 DDB1 DDB2 DMAP1 DNMT1 DNMT3A DNMT3B DOT1L DPF1 DPF2 DPF3 DPY30 DR1 DRD1
DTX3L EED EHMT1 EHMT2 EID1 ELK4 ELP3 ENY2 EP300 EP400 EPC1 EPC2 EPOP EYA1 EYA2 EYA3 EYA4 EZH1 EZH2 FBL FBLL1 FLCN FMR1 GATA2 GATA3
GTF2B GTF3C4 HAT1 HCFC1 HDAC1 HDAC10 HDAC11 HDAC2 HDAC3 HDAC4 HDAC5 HDAC6 HDAC7 HDAC8 HDAC9 HELLS HIPK4 HLCS HR HSF4 HUWE1 IGF2 ING2 ING3 ING4
ING5 ISL1 IWS1 JADE1 JADE2 JADE3 JAK2 JARID2 JDP2 JMJD1C JMJD6 KANSL1 KANSL1L KANSL2 KANSL3 KAT2A KAT2B KAT5 KAT6A KAT6B KAT7 KAT8 KDM1A KDM1B KDM2A
KDM2B KDM3A KDM3B KDM4A KDM4B KDM4C KDM4D KDM4E KDM4F KDM5A KDM5B KDM5C KDM5D KDM6A KDM6B KDM7A KDM8 KMT2A KMT2B KMT2C KMT2D KMT2E KMT5A KMT5B KMT5C
LDB1 LEF1 LEO1 LMNA LRRK2 MAP3K12 MAP3K7 MAPK3 MAPK8 MBD1 MBD2 MBD3 MBIP MCRS1 MEAF6 MECOM MECP2 MEN1 MIER1 MIER2 MLLT6 MORC2 MORF4L1 MORF4L2 MPHOSPH8
MRGBP MSL1 MSL2 MSL3 MT3 MTA1 MTA2 MTA3 MTF2 MTHFR MUC1 MYB MYSM1 NAA40 NAA50 NAA60 NACC2 NAP1L2 NCOA1 NCOA3 NEK11 NELFE NIPBL NOC2L NOS1
NSD1 NTMT1 OGT OTUB1 PADI2 PADI6 PAF1 PAGR1 PAX5 PAX7 PAXBP1 PAXIP1 PCGF1 PCGF2 PCGF3 PCGF5 PCGF6 PER2 PHB1 PHC1 PHF1 PHF10 PHF19 PHF2 PHF20
PHF8 PIH1D1 PINK1 PIWIL2 PKN1 POLE3 POLE4 PPARGC1A PPHLN1 PPM1F PRDM12 PRDM16 PRDM2 PRDM4 PRDM5 PRDM7 PRDM9 PRKAA1 PRKAA2 PRKCA PRKCB PRKCD PRKD1 PRKD2 PRMT1
PRMT2 PRMT3 PRMT5 PRMT6 PRMT7 PRMT8 PRMT9 PWP1 PYGO2 RBBP5 RBM14 RBM14-RBM4 RCOR1 REST RIF1 RING1 RLF RNF168 RNF2 RNF20 RNF40 RNF8 RPS6KA4 RPS6KA5 RSF1
RTF1 RUVBL1 RUVBL2 RYBP SAP30 SAP30L SART3 SATB1 SET SETD1A SETD1B SETD2 SETD3 SETD5 SETD6 SETD7 SETDB1 SETDB2 SETMAR SETSIP SFPQ SGF29 SIN3A SIN3B SIRT1
SIRT2 SIRT3 SIRT7 SKI SKIC8 SKP1 SMAD4 SMARCAD1 SMARCB1 SMYD1 SMYD2 SMYD3 SNCA SNW1 SPI1 SRCAP SREBF1 SUDS3 SUPT3H SUPT6H SUPT7L SUV39H1 SUV39H2 SUZ12 TADA1
TADA2A TADA2B TADA3 TAF1 TAF10 TAF12 TAF1L TAF5 TAF5L TAF6L TAF7 TAF9 TAF9B TBL1X TBL1XR1 TBL1Y TET1 TET2 TET3 TGFB1 TRIM16 TRIM16L TRIM28 TRIM37 TRIP12
TRRAP UBE2A UBE2B UBE2E1 UBE2N UBE2NL UBR2 UBR5 UHRF1 UIMC1 USP15 USP16 USP21 USP22 USP3 USP49 USP51 USP7 UTY VEGFA VRK1 WAC WBP2 WDR5 WDR5B
WDR70 WDR82 YEATS2 YEATS4 ZBTB7B ZMPSTE24 ZNF274 ZNF335 ZNF451 ZNHIT1
